GOMF_DNA_POLYMERASE_ACTIVITY
Homo sapiens, MSigDB 2026.2.Hs, GO molecular function

DNA polymerase activity

Exact source: GO:0034061

Members (30):
- CHRAC1 (chromatin accessibility complex subunit 1)
- DKC1 (dyskerin pseudouridine synthase 1)
- DNTT (DNA nucleotidylexotransferase)
- NYNRIN (NYN domain and retroviral integrase containing)
- POLA1 (DNA polymerase alpha 1, catalytic subunit)
- POLB (DNA polymerase beta)
- POLD1 (DNA polymerase delta 1, catalytic subunit)
- POLD3 (DNA polymerase delta 3, accessory subunit)
- POLD4 (DNA polymerase delta 4, accessory subunit)
- POLE (DNA polymerase epsilon, catalytic subunit)
- POLE2 (DNA polymerase epsilon 2, accessory subunit)
- POLE3 (DNA polymerase epsilon 3, accessory subunit)
- POLE4 (DNA polymerase epsilon 4, accessory subunit)
- POLG (DNA polymerase gamma, catalytic subunit)
- POLG2 (DNA polymerase gamma 2, accessory subunit)
- POLH (DNA polymerase eta)
- POLI (DNA polymerase iota)
- POLK (DNA polymerase kappa)
- POLL (DNA polymerase lambda)
- POLM (DNA polymerase mu)
- POLN (DNA polymerase nu)
- POLQ (DNA polymerase theta)
- PRIMPOL (primase and DNA directed polymerase)
- PTGES3 (prostaglandin E synthase 3)
- REV1 (REV1 DNA directed polymerase)
- REV3L (REV3 like, DNA directed polymerase zeta catalytic subunit)
- TEP1 (telomerase associated protein 1)
- TERF1 (telomeric repeat binding factor 1)
- TERF2 (telomeric repeat binding factor 2)
- TERT (telomerase reverse transcriptase)
